dopamine uptake involved in synaptic transmission
Mus musculus, Gene Ontology annotations

The directed movement of dopamine into a presynaptic neuron or glial cell. In this context, dopamine is a catecholamine neurotransmitter and a metabolic precursor of noradrenaline and adrenaline.

Identifier: GO:0051583
Synonyms: dopamine import involved in synaptic transmission; dopamine reuptake involved in synaptic transmission
Parent terms: is a dopamine uptake; is a neurotransmitter reuptake; part of synaptic transmission, dopaminergic
Aspect: biological process
Evidence codes: IBA biological aspect of ancestor; IEA electronic annotation; IMP mutant phenotype; ISO sequence orthology

Genes annotated directly (4):
- Park7 (Parkinson disease (autosomal recessive, early onset) 7): acts upstream of or within, IMP (occurs in corpus striatum) PMID:15721235
- Prkn (parkin RBR E3 ubiquitin protein ligase): acts upstream of or within, IMP (occurs in CNS neuron (sensu Vertebrata); occurs in midbrain) PMID:12915482
- Slc6a2 (solute carrier family 6 (neurotransmitter transporter, noradrenalin), member 2): involved in, IBA
- Slc6a3 (solute carrier family 6 (neurotransmitter transporter, dopamine), member 3): involved in, ISO; IEA
